microRNA set: SLC23A3
Species: Homo sapiens
Database: miEAA, miRTarBase mature

microRNAs (14):
- hsa-miR-2054
- hsa-miR-24-1-5p
- hsa-miR-24-2-5p
- hsa-miR-329-3p
- hsa-miR-362-3p
- hsa-miR-374c-5p
- hsa-miR-380-3p
- hsa-miR-3941
- hsa-miR-4789-3p
- hsa-miR-5001-3p
- hsa-miR-603
- hsa-miR-655-3p
- hsa-miR-6780a-3p
- hsa-miR-8485
